Organism: Caenorhabditis elegans
Source: WormEnrichr library GO Biological Process GeneRIF Predicted zscore
Set type: genes predicted for the term from their co-expression with genes already linked to it

Genes (200):
glb-24, gpr-158, olrn-1, ida-1, unc-79, npr-16, cest-19, unc-41, klu-1, mec-2, kcnl-1, sphr-1, rgs-6, ptr-5, sipa-1, unc-47, inx-1, nlp-14, cah-6, cmk-1, cab-1, npr-18, F54E4.3, nca-2, pde-3,
npr-23, egl-2, gbb-1, marc-5, frm-3, pde-4, camt-1, acy-1, sbt-1, daf-5, nrsn-1, T28D6.5, unc-103, dlk-1, pdf-1, pll-1, dop-5, syd-1, unc-49, dop-3, cah-2, unc-77, nssp-70, ncx-4, F28E10.1,
dmsr-1, mpz-1, Y106G6G.2, seb-3, shw-1, unc-104, glr-1, H01G02.3, ZC581.9, tpa-1, pdfr-1, glr-5, sad-1, unc-36, arrd-17, sol-1, clip-1, ilcr-1, DH11.5, flp-19, apt-9, K05F1.6, rga-6, gar-2, ptl-1,
unc-13, tom-1, rbf-1, rab-3, unc-7, prhg-1, sem-4, F20D6.8, exp-2, pitp-1, jip-1, che-12, frm-8, Y54G2A.26, unc-14, mec-1, qui-1, cla-1, npr-2, tbc-8, trp-1, dyc-1, unc-10, mfsd-6, mec-18,
avr-14, W05H12.1, twk-43, abts-3, M117.1, K02F2.5, pde-1, unc-43, glc-3, twk-17, flp-9, nep-26, flp-27, F57C7.4, cal-4, unc-9, C34B4.3, mec-9, nlp-8, aex-3, C26D10.6, tbc-16, T28D6.4, atln-2, F10E7.9,
gpcp-1, gbb-2, nep-11, nlg-1, lgc-39, dmsr-8, kcnl-3, Y73F8A.5, mef-2, pghm-1, pac-1, unc-1, ckr-2, shk-1, mgl-3, shl-1, bug-1, aat-5, tyra-3, gfrl-1, kin-29, cpna-5, M02E1.1, srsy-2, F21D12.3,
ser-2, tag-180, unc-17, T12A7.2, nrx-1, cdka-1, VM106R.1, nhr-1, clh-2, dop-2, R13H7.2, ccb-1, twk-13, madd-4, kin-1, tpan-1, sue-1, F54G2.1, lgc-58, tmem-132, scd-2, plc-1, egl-19, pkc-1, arcp-1,
lgc-38, unc-2, ckk-1, F32B5.7, arrd-6, snt-4, unc-58, unc-80, jnk-1, mec-4, snt-1, cha-1, dgk-5, che-7, nhr-40, unc-25, trp-2, snn-1, trk-1, amt-3, T13H5.1, nhr-88, lron-5, acy-2, jph-1

Set: sensory perception of taste (GO:0050909)
